# BL6439 (CCNL2)

Organism: Homo sapiens
Source: Harmonizome dataset NURSA Protein Complexes
Set type: protein complex
Association: protein-protein complex associations by identification of protein in complex recovered using IP-MS
Measurement: protein complex by immuno-precipitation followed by mass spectrometry

Genes (55):
- ACLY (ATP citrate lyase)
- ACTB (actin beta)
- BAG6 (BAG cochaperone 6)
- CCNL2 (cyclin L2)
- CDK11A (cyclin dependent kinase 11A)
- CSNK2A1 (casein kinase 2 alpha 1)
- DDB1 (damage specific DNA binding protein 1)
- DDX39A (DExD-box helicase 39A)
- EEF1A1 (eukaryotic translation elongation factor 1 alpha 1)
- EXOSC2 (exosome component 2)
- FHL3 (four and a half LIM domains 3)
- FIG4 (FIG4 phosphoinositide 5-phosphatase)
- GET4 (guided entry of tail-anchored proteins factor 4)
- GMIP (GEM interacting protein)
- HNRNPU (heterogeneous nuclear ribonucleoprotein U)
- HSP90AB1 (heat shock protein 90 alpha family class B member 1)
- HSPA1A (heat shock protein family A (Hsp70) member 1A)
- HSPA1L (heat shock protein family A (Hsp70) member 1 like)
- HSPA5 (heat shock protein family A (Hsp70) member 5)
- HSPA6 (heat shock protein family A (Hsp70) member 6)
- HSPA8 (heat shock protein family A (Hsp70) member 8)
- HSPB1 (heat shock protein family B (small) member 1)
- LIX1L (limb and CNS expressed 1 like)
- LMNA (lamin A/C)
- MAD1L1 (mitotic arrest deficient 1 like 1)
- METTL3 (methyltransferase 3, N6-adenosine-methyltransferase complex catalytic subunit)
- NMNAT1 (nicotinamide nucleotide adenylyltransferase 1)
- NUCLEOLIN (nucleolin multifunctional protein)
- NUMA1 (nuclear mitotic apparatus protein 1)
- PCBP1 (poly(rC) binding protein 1)
- PCMT1 (protein-L-isoaspartate (D-aspartate) O-methyltransferase)
- PCYT1A (phosphate cytidylyltransferase 1A, choline)
- PDGFB (platelet derived growth factor subunit B)
- PIKFYVE (phosphoinositide kinase, FYVE-type zinc finger containing)
- PPIP5K1 (diphosphoinositol pentakisphosphate kinase 1)
- RBBP4 (RB binding protein 4, chromatin remodeling factor)
- RBM25 (RNA binding motif protein 25)
- RPL13 (ribosomal protein L13)
- RPL7 (ribosomal protein L7)
- RPLP0 (ribosomal protein lateral stalk subunit P0)
- RPS3 (ribosomal protein S3)
- RPS4X (ribosomal protein S4 X-linked)
- RUVBL1 (RuvB like AAA ATPase 1)
- RUVBL2 (RuvB like AAA ATPase 2)
- SAP30BP (SAP30 binding protein)
- SRRM2 (serine/arginine repetitive matrix 2)
- SUB1 (SUB1 regulator of transcription)
- TNS3 (tensin 3)
- TOP2A (DNA topoisomerase II alpha)
- TUBA1C (tubulin alpha 1c)
- TUBB (tubulin beta class I)
- TUBB4B (tubulin beta 4B class IVb)
- UBQLN1 (ubiquilin 1)
- VAC14 (VAC14 component of PIKFYVE complex)
- WRNIP1 (WRN helicase interacting protein 1)
